Gene set: satb1
Species: Homo sapiens
Database: Harmonizome dataset GeneRIF Biological Term Annotations
Description: SATB homeobox 1. This gene encodes a matrix protein which binds nuclear matrix and scaffold-associating DNAs through a unique nuclear architecture. The protein recruits chromatin-remodeling factors in order to regulate chromatin structure and gene expression. Multiple transcript variants encoding different isoforms have been found for this gene. [provided by RefSeq, Sep 2010] (NCBI Entrez Gene Database, 6304)
Set type: biological term
Association: gene-biological term associations from literature-supported statements describing functions of genes
Measurement: association by literature curation

Genes (23):
- BANP (BTG3 associated nuclear protein)
- BCL2 (BCL2 apoptosis regulator)
- BRMS1 (BRMS1 transcriptional repressor and anoikis regulator)
- CD8B (CD8 subunit beta)
- CDK6 (cyclin dependent kinase 6)
- CDKN2A (cyclin dependent kinase inhibitor 2A)
- CTBP1 (C-terminal binding protein 1)
- CYBB (cytochrome b-245 beta chain)
- EP300 (EP300 lysine acetyltransferase)
- EZH2 (enhancer of zeste 2 polycomb repressive complex 2 subunit)
- FASLG (Fas ligand)
- HBB (hemoglobin subunit beta)
- JUP (junction plakoglobin)
- MIR191 (microRNA 191)
- MYC (MYC proto-oncogene, bHLH transcription factor)
- NANOG (Nanog homeobox)
- PIAS1 (protein inhibitor of activated STAT 1)
- PML (PML nuclear body scaffold)
- SATB1 (SATB homeobox 1)
- SPARC (secreted protein acidic and cysteine rich)
- ST14 (ST14 transmembrane serine protease matriptase)
- SUMO1 (small ubiquitin like modifier 1)
- TSPAN1 (tetraspanin 1)
